Relations of Homo sapiens METTL25 in MSigDB transcription factor motif sets, through Pathway Commons

METTL25 has its expression controlled by E4F1; SP1.